# decreased mitotic checkpoint complex binding

Organism: Schizosaccharomyces pombe
Source: PomBase single-locus phenotype annotations

A molecular function phenotype in which occurrence of mitotic checkpoint complex binding by a gene product (usually a protein) in a mutant is decreased. The affected gene product may be encoded by the mutated gene, or by a different gene.

Genes whose perturbation gives this phenotype (1):
- apc14 (anaphase-promoting complex subunit Apc14): apc14delta (deletion, Western blot assay) PMID:28366744

Identifier: FYPO:0007173
Synonyms: decreased MCC binding; reduced mitotic checkpoint complex binding
Parent terms: is a decreased protein-protein interaction; is a abnormal protein complex binding
